Gene list: Arteritis
Species: Homo sapiens
Database: Harmonizome dataset CTD Gene-Disease Associations
Description: Arterial inflammation. (Human Phenotype Ontology, HP_0012089)
Link: http://ctdbase.org/detail.go?type=disease&acc=MESH:D001167
Set type: disease
Association: gene-disease associations by manual literature curation
Measurement: association by literature curation

Genes (14):
- PROC (protein C, inactivator of coagulation factors Va and VIIIa)
- CYP1A1 (cytochrome P450 family 1 subfamily A member 1)
- PON1 (paraoxonase 1)
- IL6 (interleukin 6)
- EGR1 (early growth response 1)
- SOD2 (superoxide dismutase 2)
- FOS (Fos proto-oncogene, AP-1 transcription factor subunit)
- CAT (catalase)
- TP53 (tumor protein p53)
- NOS2 (nitric oxide synthase 2)
- EDN1 (endothelin 1)
- CASP3 (caspase 3)
- TYMP (thymidine phosphorylase)
- CASP9 (caspase 9)
